Organism: Mus musculus
Source: Gene Ontology annotations
Aspect: biological process
Evidence codes: IBA biological aspect of ancestor; IEA electronic annotation; IMP mutant phenotype; ISO sequence orthology; ISS sequence or structural similarity

Genes annotated directly (18):
- 4933427D14Rik (RIKEN cDNA 4933427D14 gene): involved in, IBA; ISO
- Aurka (aurora kinase A): acts upstream of or within, IMP PMID:17060449
- C2cd3 (C2 calcium-dependent domain containing 3): acts upstream of or within, IMP PMID:24469809 | involved in, ISS; IBA; IEA; ISO
- Ccdc14 (coiled-coil domain containing 14): involved in, IBA; ISO
- Cep131 (centrosomal protein 131): involved in, ISO
- Cep192 (centrosomal protein 192): involved in, IEA; IBA; ISO
- Cep350 (centrosomal protein 350): acts upstream of or within, IMP (occurs in fibroblast; has input Mapre1) PMID:17600711 | involved in, ISS; IEA; ISO
- Cep63 (centrosomal protein 63): acts upstream of or within, IMP PMID:26158450
- Cep78 (centrosomal protein 78): involved in, ISS; IEA; ISO
- Disc1 (disrupted in schizophrenia 1): involved in, IEA
- Hook3 (hook microtubule tethering protein 3): acts upstream of or within, IMP PMID:20152126 | involved in, IMP PMID:20152126
- Htt (huntingtin): acts upstream of or within, IMP (occurs in neuron; has input Hap1) PMID:21985783; IMP (occurs in ependymal cell; has input Hap1) PMID:21985783
- Mapre1 (microtubule-associated protein, RP/EB family, member 1): acts upstream of or within, IMP (occurs in fibroblast; has input Dctn1) PMID:17600711
- Mcph1 (microcephaly, primary autosomal recessive 1): acts upstream of or within, IMP PMID:21947081
- Pcm1 (pericentriolar material 1): acts upstream of or within, IMP PMID:20152126; IMP PMID:24469809; ISO | involved in, IMP PMID:20152126; IEA; IBA
- Snx10 (sorting nexin 10): involved in, ISS; IEA; ISO
- Stil (Scl/Tal1 interrupting locus): acts upstream of or within, ISO PMID:22349705 | involved in, IBA
- Trim69 (tripartite motif-containing 69): acts upstream of or within, ISO | involved in, IEA; ISO

Genes annotated directly: acts upstream of or within, ISO (4):
Cep83, Csnk1d, Dctn2, Plk1

Genes annotated directly: involved in, IEA; ISO (5):
Bbs4, Cep250, Pibf1, Spag5, Stk3

Further genes annotated to more specific terms (2):
- Lrrc45 (leucine rich repeat containing 45)
- Nudcd3 (NudC domain containing 3)

GO term: protein localization to centrosome
A process in which a protein is transported to, or maintained at, the centrosome.
Identifier: GO:0071539
Synonyms: protein localisation to centrosome
Parent terms: is a protein localization to microtubule organizing center
Child terms with annotated genes: protein localization to centriolar satellite (1); protein localization to pericentriolar material (1)
